microRNA set: negative regulation of positive chemotaxis (GO:0050928)
Species: Homo sapiens
Database: miEAA, GO Annotations indirect mature

microRNAs (3):
hsa-miR-145-5p, hsa-miR-125b-5p, hsa-miR-542-3p
